Organism: Homo sapiens
Source: Harmonizome dataset GeneRIF Biological Term Annotations
Set type: biological term
Association: gene-biological term associations from literature-supported statements describing functions of genes
Measurement: association by literature curation

Genes (58):
ADM, ADRB2, AGER, AGTR2, ALPL, ANGPT2, APLN, APOA1, BDNF, BIRC5, C4A, CCL2, CD163, CRP, CST3, CYBA, DUSP1, EDN1, ELANE, ENO2, EPO, F10, F2, F3, F7,
GFAP, GJA1, GRK2, GRK6, HAMP, HMGB1, HSPA4, IL18, IL1B, IL2, IL6, LCN2, MMP2, MMP9, NFKB1, NOS3, NPPB, NQO1, PROC, PTX3, S100A12, SDC1, SERPINE1, SFTPB, SPP1,
TIMP2, TIMP4, TLR2, TLR4, TNF, TNNI3, TOR2A, VCAM1

Gene list: cardiopulmonary
